Organism: Homo sapiens
Source: Harmonizome dataset KEA Substrates of Kinases
Set type: kinase
Association: substrate-kinase associations from low-throughput or high-throughput phosphoproteomics data
Measurement: association by data aggregation

Genes (8):
- CCND3 (cyclin D3)
- CCNY (cyclin Y)
- CDKN1A (cyclin dependent kinase inhibitor 1A)
- PPP1R2 (protein phosphatase 1 regulatory inhibitor subunit 2)
- RB1 (RB transcriptional corepressor 1)
- YWHAB (tyrosine 3-monooxygenase/tryptophan 5-monooxygenase activation protein beta)
- YWHAE (tyrosine 3-monooxygenase/tryptophan 5-monooxygenase activation protein epsilon)
- YWHAQ (tyrosine 3-monooxygenase/tryptophan 5-monooxygenase activation protein theta)

Gene set: CDK14
cyclin-dependent kinase 14. PFTK1 is a member of the CDC2 (MIM 116940)-related protein kinase family (Yang and Chen, 2001 [PubMed 11313143]).[supplied by OMIM, Mar 2008] (NCBI Entrez Gene Database, 5218)
Link: http://www.ncbi.nlm.nih.gov/gene/5218
